# mitochondrion migration along actin filament (GO:0034642)

Organism: Homo sapiens
Source: miEAA, GO Annotations indirect mature

microRNAs (8):
hsa-miR-93-5p hsa-miR-92a-3p hsa-miR-125b-5p hsa-miR-124-3p hsa-miR-16-5p hsa-miR-186-5p hsa-miR-505-3p hsa-miR-615-3p
